Mandibular hypoplasia-deafness-progeroid features-lipodystrophy syndrome
Homo sapiens, Orphanet rare diseases and associated genes

A rare, genetic, premature aging disease characterized by sensorineural deafness, generalized lack of subcutaneous fatty tissue (although with increased truncal deposition) noted from childhood, scleroderma, and facial dysmorphism which includes prominent eyes, a beaked nose, small mouth, crowded teeth and mandibular hypoplasia. Other associated features include growth delay, joint contractures, telangiectasia, hypogonadism (with lack of breast development in females), cryptorchidism, skeletal muscle atrophy, hypertriglyceridemia and diabetes mellitus/insulin resistance.

Identifier: ORPHA:363649
Parent terms: is a Progeroid syndrome; is a Rare syndromic genetic deafness; is a Premature aging; is a Genetic lipodystrophy; is a Genetic progeroid syndrome

Associated genes (1):
- POLD1 (DNA polymerase delta 1, catalytic subunit): disease-causing germline mutation(s), PMID:23770608
